Signature: EmbryonicStemCell_Thomas08_119genes
Species: Homo sapiens
Database: GeneSigDB
Description: Supplementary Table 8. Genes expressed in hNCC with a Tissue Preferential Expression analysis range value = 1; hNCC tpm with hNCC count in tag per million (SAGE library total count=50500); HES3  tpm with hES3 count in tag per million (SAGE library total count=205353); HES4 tpm with hES4 count in tag per million (SAGE library total count=209232)
Tissue: Embryonic Stem Cell
Study organism: Human
Platform: SAGE
Source paper: PMID 18689800, TableS81

Genes (63):
- ACBD7 (acyl-CoA binding domain containing 7)
- ADAMTS16 (ADAM metallopeptidase with thrombospondin type 1 motif 16)
- ADAMTS7 (ADAM metallopeptidase with thrombospondin type 1 motif 7)
- AMIGO3 (adhesion molecule with Ig like domain 3)
- ARL10 (ARF like GTPase 10)
- ARL4D (ARF like GTPase 4D)
- CEP68 (centrosomal protein 68)
- DNAH1 (dynein axonemal heavy chain 1)
- FGD1 (FYVE, RhoGEF and PH domain containing 1)
- FOXD3 (forkhead box D3)
- FZD2 (frizzled class receptor 2)
- GABRR3 (gamma-aminobutyric acid type A receptor subunit rho3)
- GDF6 (growth differentiation factor 6)
- GTF2IP1 (general transcription factor IIi pseudogene 1)
- H1-3 (H1.3 linker histone, cluster member)
- H1-4 (H1.4 linker histone, cluster member)
- H2BC11 (H2B clustered histone 11)
- H2BC6 (H2B clustered histone 6)
- H3C2 (H3 clustered histone 2)
- H4C6 (H4 clustered histone 6)
- HOXB9 (homeobox B9)
- HOXC5 (homeobox C5)
- HOXD9 (homeobox D9)
- IGF2BP1 (insulin like growth factor 2 mRNA binding protein 1)
- INHBE (inhibin subunit beta E)
- INSM1 (INSM transcriptional repressor 1)
- KCNG2 (potassium voltage-gated channel modifier subfamily G member 2)
- KIF15 (kinesin family member 15)
- MTCL2 (microtubule crosslinking factor 2)
- MTERF3 (mitochondrial transcription termination factor 3)
- MTMR11 (myotubularin related protein 11)
- OR2A9P (olfactory receptor family 2 subfamily A member 9 pseudogene)
- PHF21B (PHD finger protein 21B)
- PRDM12 (PR/SET domain 12)
- PRH1 (proline rich protein HaeIII subfamily 1)
- PROCR (protein C receptor)
- RAB42 (RAB42, member RAS oncogene family)
- RHEBL1 (RHEB like 1)
- RPRM (reprimo, TP53 dependent G2 arrest mediator homolog)
- SETD1B (SET domain containing 1B, histone lysine methyltransferase)
- SLCO5A1 (solute carrier organic anion transporter family member 5A1)
- SOX3 (SRY-box transcription factor 3)
- SPSB4 (splA/ryanodine receptor domain and SOCS box containing 4)
- ST6GALNAC3 (ST6 N-acetylgalactosaminide alpha-2,6-sialyltransferase 3)
- STOX2 (storkhead box 2)
- SYT6 (synaptotagmin 6)
- TCF15 (transcription factor 15)
- TIGD3 (tigger transposable element derived 3)
- TLCD3B (TLC domain containing 3B)
- TMEM116 (transmembrane protein 116)
- TMEM255B (transmembrane protein 255B)
- TMTC4 (transmembrane O-mannosyltransferase targeting cadherins 4)
- TRIM61 (tripartite motif containing 61)
- UCN (urocortin)
- UPK2 (uroplakin 2)
- WNT7A (Wnt family member 7A)
- ZNF157 (zinc finger protein 157)
- ZNF417 (zinc finger protein 417)
- ZNF426 (zinc finger protein 426)
- ZNF454 (zinc finger protein 454)
- ZNF660 (zinc finger protein 660)
- ZNF667 (zinc finger protein 667)
- ZNF669 (zinc finger protein 669)
